Organism: Homo sapiens
Source: miEAA, NPInter mature

microRNAs (7):
- hsa-miR-128-3p
- hsa-miR-132-3p
- hsa-miR-142-3p
- hsa-miR-3138
- hsa-miR-4255
- hsa-miR-4260
- hsa-miR-615-3p

microRNA set: SLCO4A1
